Transcription factor: TFDP1 (transcription factor Dp-1)
Species: Homo sapiens
Database: ChEA3 tissue library, lymphatic
Content: genes co-expressed with the factor in samples of this tissue

Co-expressed genes (300):
SLBP ELAVL1 RMI2 PPP1CC SERBP1 LMNB1 CCNE1 RAD23B RAD21 MCUR1 MCM4 GPD2 PAQR4 HNRNPUL1 KHSRP TP73 CENPA GALNT14 KHDRBS1 PAICS RPL4 SLC7A1 PRPF19 RPL7A DUSP15
LARP1 CBFB UBE2S PIF1 SSRP1 INCENP NSD2 LRPPRC HNRNPL MED14 GNB1 SUZ12 YBX1 MSH2 HNRNPD TYMS MSH6 PEG10 NONO AC069257.6 XK SMC2 UBA2 ALYREF YWHAG
E2F1 CDC25A POU4F1 EYA2 BAZ1B HDGF PTBP1 NPM1 WRNIP1 SET RRP1B LMNB2 IPO5 CAD CENPF NDC1 SMC1A H2AZ2 DNAJC21 EGFL6 FOXM1 TOPBP1 XPO7 ZNF215 UBE2Z
CDK18 RCC2 GTF3C4 DNMT1 MROH8 GNAS NUCKS1 SMC4 CALM3 FAM120A FXR1 ACTR2 GATAD2A SH3GL2 CEP55 C9orf40 H2AX HNRNPAB SPINDOC RCCD1 KPNB1 BUB1B MCMBP STARD7 CKAP5
EZH2 YWHAE ODAD2 HNRNPA3 TENM4 SYNCRIP DESI2 CDT1 BLMH RP11-673C5.1 EIF3A KIRREL2 HMGA1 AHCYL1 SF3B3 LSM14A PM20D2 KPNA3 UCK2 ACTG1 CARM1 RFTN1 ATP8A2 NUCLEOLIN HNRNPLP2
ZNF280A KLHL23 TNP2 FAM20B DNAJC6 MARCKSL1 NT5DC2 PARP1 CDKN2C DHX33 TOP1 GNG13 CHAF1A SFPQ KHDC4 RPL5 CNNM1 MYO3A U2AF2 KDM1A SENP3 MAPKAP1 SEH1L POLA1 PSMD3
CRMP1 NUDT21 RP11-242D8.2 TMPO CHAMP1 IPO7 CCT5 ERC2 FCRLB CCNY ABI2 PTK7 DHFR THSD7B CDHR3 FANCA BUB1 IGLJ5 SMARCC1 PSIP1 MYEF2 RPS2 SRSF1 PTGR3 COTL1
PCDHGA4 DHRS9 DLG1 CBX2 ATAD2 RFC3 RFWD3 KEL ATP6V0A4 KIF14 CTCF ILDR2 ANP32B CENPH FMN2 ARNT2 RUMY2 EIF4G3 MAP2 LSAMP HSP90AB1 PLAGL1 PHF6 GMPS IRAG2
RNF183 CACNA1B RPS8 ATP2A2 IPO9 CHRNA1 TPX2 RP11-341D18.5 DSCAML1 DHX9 MAGEA9 BMP7 PREP CTA-714B7.4 TCF20 ERVV-1 RBBP7 DEPDC1 CXCL10 SRSF9 WDR43 C1QBP ZNF214 WDR5 CELSR2
NRK EIF3B DPY19L3 TOP2A AC073415.2 SLAMF8 PRELID3A MCM7 HP1BP3 LSM14B SPATS2 GSK3A GNAI2 LANCL2 COL22A1 AC006987.4 ELL3 PSG1 CBLN2 PTPN11 KIF1A SH3PXD2A ZC3H7B RCOR2 RPS3
HILPDA AP3D1 TSLIG3B TCF3 NCOA5 GRM8 MAP7D2 FAF1 PLPP4 GPR33 GID8 USP44 CDV3 CAMSAP1 GEMIN5 WDR88 MTDH MTPN RAB3GAP2 YWHAH HEPACAM2 HDHD5 KIFC1 MAGEB1 CYB5R2
IGLJ4 KIF4A VANGL2 RP11-404F10.6 NCKAP5 TTL ATP6V1C2 AFG2B TAF5 SPG21 PSG4 NASP DLX4 CBX5 USP7 FAT2 EIF4H SMG7 RP11-1166P10.1 EIF1AX LRP8 PAX6 SIAH2 GAR1 CTXN1
